GO term: proline transmembrane transport
Species: Schizosaccharomyces pombe
Database: Gene Ontology annotations
Description: The directed movement of proline, pyrrolidine-2-carboxylic acid, across a membrane by means of some agent such as a transporter or pore.
Identifier: GO:0035524
Synonyms: proline membrane transport
Parent terms: is a amino acid transmembrane transport; is a nitrogen compound transport; is a carboxylic acid transmembrane transport
Child terms with annotated genes: proline import across plasma membrane (1)
Aspect: biological process
Evidence codes: TAS traceable author statement

Genes annotated directly (1):
- per1 (amino acid permease): involved in, TAS PMID:20404084

Further genes annotated to more specific terms (1):
put4
